GO term: broad specificity oxidative DNA demethylase activity
Species: Escherichia coli K-12
Database: Gene Ontology annotations
Description: Catalysis of the reaction: a methylated nucleobase within DNA + 2-oxoglutarate + O2 = a nucleobase within DNA + formaldehyde + succinate + CO2. Catalyzes oxidative demethylation of the DNA base lesions N1- methyladenine, N3-methylcytosine, N1-methylguanine, and N3- methylthymine. Can also act of RNA.
Identifier: GO:0035516
Synonyms: 2-oxoglutarate-dependent DNA demethylase
Parent terms: is a 2-oxoglutarate-dependent dioxygenase activity; is a DNA demethylase activity
Aspect: molecular function
Evidence codes: IBA biological aspect of ancestor; IDA direct assay; IEA electronic annotation

Genes annotated directly (1):
- alkB (DNA oxidative demethylase): enables, IDA PMID:12226667; IDA PMID:12594517; IDA PMID:16482161; IDA PMID:21068844; 2 more
